Organism: Homo sapiens
Source: miEAA, GO Annotations indirect mature

microRNAs (82):
hsa-let-7a-5p, hsa-let-7b-5p, hsa-let-7c-5p, hsa-let-7d-5p, hsa-let-7e-5p, hsa-let-7f-5p, hsa-let-7g-5p, hsa-let-7i-5p, hsa-miR-106b-5p, hsa-miR-1227-3p, hsa-miR-1247-3p, hsa-miR-1265, hsa-miR-1286, hsa-miR-143-3p, hsa-miR-143-5p, hsa-miR-155-5p, hsa-miR-218-5p, hsa-miR-3160-3p, hsa-miR-3613-3p, hsa-miR-3665, hsa-miR-371a-5p, hsa-miR-371b-5p, hsa-miR-372-5p, hsa-miR-373-5p, hsa-miR-376c-3p,
hsa-miR-377-5p, hsa-miR-3927-3p, hsa-miR-3944-5p, hsa-miR-4252, hsa-miR-4269, hsa-miR-4282, hsa-miR-4451, hsa-miR-4458, hsa-miR-4464, hsa-miR-4487, hsa-miR-4500, hsa-miR-455-3p, hsa-miR-4635, hsa-miR-4666a-5p, hsa-miR-4668-5p, hsa-miR-4709-3p, hsa-miR-4715-3p, hsa-miR-4722-5p, hsa-miR-4748, hsa-miR-4764-5p, hsa-miR-4770, hsa-miR-4777-5p, hsa-miR-5087, hsa-miR-518d-5p, hsa-miR-518e-5p,
hsa-miR-518f-5p, hsa-miR-5197-5p, hsa-miR-519a-5p, hsa-miR-519b-5p, hsa-miR-519c-5p, hsa-miR-520c-5p, hsa-miR-520g-5p, hsa-miR-522-5p, hsa-miR-523-5p, hsa-miR-526a-5p, hsa-miR-548u, hsa-miR-549a-3p, hsa-miR-558, hsa-miR-5582-5p, hsa-miR-5589-3p, hsa-miR-6086, hsa-miR-6088, hsa-miR-616-5p, hsa-miR-6499-3p, hsa-miR-6510-3p, hsa-miR-6516-5p, hsa-miR-657, hsa-miR-6715b-5p, hsa-miR-6799-5p, hsa-miR-6831-5p,
hsa-miR-6841-5p, hsa-miR-6872-3p, hsa-miR-7161-5p, hsa-miR-8068, hsa-miR-8087, hsa-miR-873-5p, hsa-miR-98-5p

microRNA set: S-(hydroxymethyl)glutathione dehydrogenase activity (GO:0051903)
